Organism: Homo sapiens
Source: Harmonizome dataset GO Biological Process Annotations 2025
Set type: biological process
Association: gene-biological process associations from curated gene annotations
Measurement: association by literature curation

Genes (8):
IL2RA IL2RG IL2 STAT5A IL2RB JAK3 STAT3 JAK1

Gene set: cellular response to interleukin-2
Link: http://amigo.geneontology.org/amigo/term/GO:0071352
